Gene list: SW982
Species: Homo sapiens
Database: Enrichr library DepMap CRISPR GeneDependency CellLines 2023
Set type: genes whose CRISPR knockout reduces the fitness of a cancer cell line
Resource: https://depmap.org/

Genes (616):
AARS2 ABHD11 ABHD17A ACKR4 ADRM1 ADSS2 AFDN AHCYL1 AKIRIN1 AKR1B15 ALG12 AMY2A ANAPC13 ANKRD11 ANKRD40 ANKRD54 AP2B1 APC APEX2 AQP7 ARF1 ARHGEF5 ARHGEF7 ARL10 ARL4D
ARPP19 ARSA ASNS ASPM ATIC ATP23 ATP5MC1 ATP6V0E1 ATRX ATXN7L3 AURKAIP1 BARD1 BAZ1B BCAN BCAP31 BIRC6 BLTP2 BMPR1A BRAF BRCA2 BRD1 BRK1 BTAF1 BTBD17 BTBD7
C11orf71 C16orf86 C17orf58 C1D C22orf23 C2orf68 C3orf38 C8orf76 CACNB3 CACYBP CAD CALML6 CAMSAP1 CAPN1 CCDC12 CCDC137 CCDC43 CCDC74B CCDC9 CCNG1 CCNT1 CDCA3 CDH2 CDKN1B CDS2
CEND1 CENPF CEP131 CEP78 CEP97 CERS2 CHFR CHRNA4 CIAO2A CIMIP2A CIP2A CIT CITED2 CITED4 CKS2 CLK2 CMIP CNIH4 CNOT7 CNOT9 COA7 COG4 COG6 COL9A3 COPS9
COQ2 CORO1C CORO6 COX11 COX5B COX6B1 CRK CRYGD CS CSH2 CTAGE9 CTDNEP1 CTNND1 CXCL1 CYB561 CYB5B CYC1 CYP2A13 CYS1 DARS2 DAXX DDN DHODH DHRS4 DICER1
DKK1 DLD DLGAP5 DLST DMBT1 DNAAF5 DNAJA1 DOCK5 DOCK7 DOLK DPH2 DPM2 DPY19L2 DSCC1 DUSP22 E2F1 EAF1 EED EEF1AKMT2 EEF1D EFR3A EGLN1 EIF2AK4 EIF3L EIF4EBP2
ELMO2 ELOA ELOVL1 EMC1 ENDOG EPC2 EPM2AIP1 EPN3 EPOP ERAL1 ERCC6L EXOC8 FAAP20 FAM174C FAM229A FAM50A FANCF FANCM FAR2 FBXL6 FDX1 FERMT2 FGFR1OP2 FNDC10 FOSL1
FOXC2 FOXK1 FOXM1 FOXO3 FZR1 GARIN1A GART GAS2L2 GATAD2A GATC GATD1 GCC1 GCN1 GCSH GFUS GGCX GGNBP2 GLI4 GLRX5 GLTP GNAQ GNB2 GOLGA6B GOLGA8M GOLGA8N
GPATCH1 GPRIN2 GSDMD H1-2 H2AC21 H2AC7 H2BC18 H2BC3 H3-3B H3C1 H3C11 H3C2 H3C3 H3C4 H3C7 H4C4 H4C5 HAP1 HAPLN2 HAPLN4 HAPSTR1 HARS2 HCFC1R1 HEATR5B HECTD1
HLA-A HMGN1 HNRNPA1L2 HOXB8 HOXB9 HOXC10 HOXC5 HSD17B10 HSD17B12 HSF1 HUS1 ICE2 ICMT ID1 IDH3A IER3IP1 IGFBP7 IMPDH2 INHBE INTS10 IPPK IRF2BP1 ISYNA1 ITGA5 ITGAV
ITGB5 ITM2B ITPK1 JMJD6 JMY JUN JUNB KATNB1 KCTD10 KDM5A KIAA1143 KIAA2013 KIF15 KIF18B KIF2C KIFBP KLF16 KLHDC3 KLHL11 KMT2A KPNA2 KRABD5 KREMEN2 KRTAP10-9 KRTAP17-1
KRTAP4-3 KRTAP4-8 LAGE3 LAMTOR4 LARP1 LARP4 LIG1 LIMD2 LIN54 LLPH LMNA LPAR1 LRCH3 LRIG1 LRRC37A3 MANF MAPK15 MAPRE1 MARCHF9 MAST1 MATK MCCD1 MCMBP MDM2 MECR
MED10 MED15 MED16 MED19 MED24 MEIOC MEMO1 MEN1 METTL17 METTL23 MGAT2 MICOS10 MKRN1 MLX MMACHC MMGT1 MORF4L1 MRM1 MROH6 MRPL17 MRPL19 MRPL20 MRPL28 MRPL46 MRPL48
MRPL58 MRPL9 MRPS18B MRPS30 MRPS35 MRPS7 MSL1 MT2A MUC20 MXRA7 MYG1 MZF1 MZT2A NAA30 NACA2 NACC2 NAGLU NAPRT NASP NCKAP1 NCOA4 NDE1 NDUFA7 NDUFAF3 NDUFB4
NDUFB6 NDUFS2 NDUFS3 NFKBIE NISCH NME2 NPB NPEPPS NQO1 NR2C2AP NRBP2 NSMCE1 NSUN5 NTAN1 NUDT16L1 NUDT17 NUMB OGFR OLFML3 OR1D5 OR1E2 OR2T2 OR4K1 OR4N2 OR7G2
OTUD5 OVCA2 OVGP1 PABIR1 PAQR6 PARN PDCD5 PDCD6 PDCL PDS5A PET117 PFAS PFKFB4 PGBDF PHF12 PI4KB PIAS1 PIGB PIGH PIGS PIGW PIGY PIH1D1 PKN2 PNKP
POC1A POLG POLG2 POLQ POT1 PPIH PPM1D PPM1G PPP1CC PPP1R3E PPP2R2A PPP2R5C PRADC1 PRCC PRRC2A PSD4 PSMG1 PSPC1 PTBP1 PTGES3 PTK2 PTPN1 PTTG1 PUM1 PYM1
QRSL1 RAB3A RARS2 RBBP7 RBM10 RBM34 RBPJ RBSN RC3H1 RCOR1 RDM1 RELA REM1 RFWD3 RGP1 RHOA RHPN1 RIC8A RILP RMND5A RNASEH2C RNF139 RNF168 ROPN1L RPIA
RPL41 RPUSD4 RRAGA RRAGC RRP36 RSAD1 SACS SAFB SCG5 SCNM1 SCO1 SCO2 SCRN2 SCYL1 SDHB SEPHS2 SEPTIN2 SERF2 SERINC4 SETD2 SETD5 SETDB1 SGCE SH3BP5L SIGLEC11
SIRT7 SIVA1 SIX1 SLC15A3 SLC16A13 SLC20A1 SLC25A1 SLC25A28 SLC25A51 SLC38A2 SLC4A1AP SLC4A7 SLC6A8 SLC7A5 SLF2 SMARCA4 SMG8 SMIM7 SOWAHC SPMAP1 SPNS1 SPTSSA SREBF1 SRRD SSBP3
SSX5 ST3GAL1 STAG1 STRN3 STUB1 SVBP TACC3 TADA2A TAF1D TAF3 TAF4 TCF25 TEAD1 TEAD4 TECR TEDC2 TEFM TEKT4 TENT4B TESK1 THOC6 TIPARP TKT TLCD1 TMCO6
TMEM127 TMEM167A TMEM235 TMEM276 TMEM44 TMEM52 TMX2 TNFRSF12A TNPO1 TOX4 TRIM28 TRIM46 TRIM49D1 TRIM61 TRIO TRMT61B TSC22D2 TSEN34 TSFM TSLIG3B TSPAN4 TSSK4 TUBB2B TUBB4B TUFM
TUSC2 TWF1 TWNK TXNDC17 UBA5 UBALD2 UBE2A UBE2H UBE2J2 UBE2O UBE2Q1 UBE2S UBE2Z UBIAD1 UBR5 UCN UFM1 ULBP2 UMPS UNC45A UNC50 UPF3A UQCC3 UQCR10 UQCRB
UQCRQ USP1 USP19 USP24 UXS1 VCL VCPKMT VMA21 VPS45 VPS54 WARS2 WDR48 WDR73 WDR83OS WWTR1 XRCC2 XYLT2 YJEFN3 YWHAG ZBTB45 ZBTB7A ZC3H7A ZC3HAV1 ZDHHC11 ZEB2
ZFAND5 ZFC3H1 ZFP36L1 ZFP36L2 ZFP41 ZNF185 ZNF217 ZNF236 ZNF394 ZNF417 ZNF468 ZNF511 ZNF593 ZNF622 ZNF638 ZNF658
